SPOP (Homo sapiens): relations recorded in curated interaction databases

SPOP interacts with ACTG1 (BioGRID) [PMID 32905556]; AEN (BioGRID) [PMID 29996942]; AMOTL2 (BioGRID) [PMID 28805822]; ANXA2 (BioGRID) [PMID 32905556]; AR (BioGRID) [PMID 19762545, 24508459, 25274033, 30244836, 33158056]; ARIH1 (IntAct/BioGRID) [PMID 28514442, 30244836, 33961781]; ATF1 (BioGRID) [PMID 32905556]; ATF2 (BioGRID) [PMID 29996942]; ATM (BioGRID) [PMID 24451148, 34144977]; ATP5F1B (BioGRID) [PMID 32905556]; ATXN2L (BioGRID) [PMID 32905556]; AURKA (BioGRID) [PMID 33158056]; BMI1 (IntAct/BioGRID) [PMID 15897469, 34316702]; BRD2 (BioGRID) [PMID 28805820, 28805822, 29996942, 31776466]; BRD3 (BioGRID) [PMID 28805820, 28805821, 28805822, 31026449]; BRD4 (IntAct/BioGRID) [PMID 22761572, 28805820, 28805822, 31559706, 34133717, 34588438 and 2 more]; BRMS1 (BioGRID) [PMID 22085717]; CACUL1 (BioGRID) [PMID 28805822]; CAPRIN1 (BioGRID) [PMID 28805822, 29395067, 29996942, 31771591, 31776466, 31911863 and 1 more]; CBX4 (BioGRID) [PMID 28805822]; CCNE1 (BioGRID) [PMID 30237511, 31636116]; CD274 (BioGRID) [PMID 29160310, 32941674, 35385574, 36198437]; CDC20 (BioGRID) [PMID 27780719, 29160310]; CDCA5 (BioGRID) [PMID 34509929]; CDK4 (BioGRID) [PMID 29160310].
SPOP interacts with CDT1 (BioGRID) [PMID 34599168]; CHAF1A (BioGRID) [PMID 28805822]; CHD3 (BioGRID) [PMID 28805822, 29996942]; COP1 (IntAct/BioGRID) [PMID 28514442, 33961781]; COPS2 (IntAct/DIP) [PMID 27029275]; COPS3 (IntAct/DIP) [PMID 27029275]; COPS4 (IntAct/DIP) [PMID 27029275]; COPS5 (IntAct/DIP) [PMID 27029275]; COPS6 (IntAct/DIP) [PMID 27029275]; COPS7A (IntAct/DIP) [PMID 27029275]; COPS8 (IntAct/DIP) [PMID 27029275]; CREB5 (BioGRID) [PMID 29996942]; CSRP1 (BioGRID) [PMID 32905556]; CTDSPL2 (BioGRID) [PMID 28805822]; CTNND1 (BioGRID) [PMID 32905556]; CUL3 (IntAct/DIP/BioGRID) [PMID 16524876, 19256485, 19261606, 21577200, 21988832, 22013077 and 11 more]; CUL4A (BioGRID) [PMID 36688959]; DAXX (IntAct/BioGRID) [PMID 15240113, 16524876, 21573799, 21988832, 28805822, 30244836 and 1 more]; DCD (BioGRID) [PMID 32905556]; DDIT3 (IntAct/BioGRID/HPRD) [PMID 16189514, 24990631]; DDX1 (BioGRID) [PMID 32905556]; DDX3X (BioGRID) [PMID 32905556]; DDX5 (BioGRID) [PMID 32905556]; DDX6 (BioGRID) [PMID 32905556]; DEK (BioGRID) [PMID 25278611, 28805822, 29996942, 31771591, 34795264].
SPOP interacts with DHX15 (BioGRID) [PMID 28805822]; DHX9 (BioGRID) [PMID 32905556]; DIRAS2 (BioGRID) [PMID 32905556]; DOK2 (IntAct/BioGRID) [PMID 17353931]; DPPA2 (IntAct/BioGRID/HPRD) [PMID 16189514, 33862460]; DRG1 (BioGRID) [PMID 32905556]; DUSP7 (IntAct/BioGRID) [PMID 24656772, 27622336]; EEF1D (BioGRID) [PMID 32905556]; EEF1G (BioGRID) [PMID 32905556]; EGLN2 (BioGRID) [PMID 28089830]; EHMT1 (BioGRID) [PMID 34588438]; EIF4A2 (BioGRID) [PMID 32905556]; ENO1 (BioGRID) [PMID 32905556]; ENO3 (BioGRID) [PMID 32905556]; ERF (BioGRID) [PMID 26344095]; ERG (BioGRID) [PMID 26344095, 26344096]; ESR1 (BioGRID) [PMID 18414007, 25766326, 33069770]; ETFA (BioGRID) [PMID 32905556]; EWSR1 (BioGRID) [PMID 32905556]; FADD (BioGRID) [PMID 21988832, 30190126]; FAF1 (BioGRID) [PMID 28805822]; FAM98A (BioGRID) [PMID 32905556]; FAM98B (BioGRID) [PMID 32905556]; FASN (BioGRID) [PMID 30955223]; FLII (BioGRID) [PMID 34060252].
SPOP interacts with FOXF2 (BioGRID) [PMID 33961781]; FUS (BioGRID) [PMID 32905556]; FXR1 (BioGRID) [PMID 32905556]; FZR1 (BioGRID) [PMID 29160310]; G3BP1 (BioGRID) [PMID 31771591, 32905556, 34795264]; G3BP2 (BioGRID) [PMID 32905556]; GAPDH (BioGRID) [PMID 32905556]; GATAD2A (BioGRID) [PMID 29996942]; GCC1 (IntAct/BioGRID) [PMID 21516116]; GCC2 (BioGRID) [PMID 28805822]; GDI1 (IntAct/BioGRID) [PMID 17353931]; GIT2 (IntAct/BioGRID) [PMID 21988832]; GLI2 (IntAct/BioGRID) [PMID 25204354, 28032859, 28805822, 35140242]; GLI3 (IntAct/BioGRID) [PMID 26475525, 27220849, 28805822, 29996942, 31911863, 34021128 and 2 more]; GMEB1 (BioGRID) [PMID 28805822]; GMNN (BioGRID) [PMID 34599168]; GPS1 (IntAct/DIP) [PMID 27029275]; H2AC14 (BioGRID) [PMID 32905556]; H2BC13 (BioGRID) [PMID 32905556]; H2BC26 (BioGRID) [PMID 32905556]; H4C1 (BioGRID) [PMID 32905556]; H4C11 (BioGRID) [PMID 32905556]; H4C12 (BioGRID) [PMID 32905556]; H4C13 (BioGRID) [PMID 32905556]; H4C14 (BioGRID) [PMID 32905556].
SPOP interacts with H4C15 (BioGRID) [PMID 32905556]; H4C16 (BioGRID) [PMID 32905556]; H4C2 (BioGRID) [PMID 32905556]; H4C3 (BioGRID) [PMID 32905556]; H4C4 (BioGRID) [PMID 32905556]; H4C5 (BioGRID) [PMID 32905556]; H4C6 (BioGRID) [PMID 32905556]; H4C8 (BioGRID) [PMID 32905556]; H4C9 (BioGRID) [PMID 32905556]; HCST (HPRD) [PMID 12740575]; HDAC6 (BioGRID) [PMID 28599312]; HERPUD1 (BioGRID) [PMID 31699956]; HIPK2 (BioGRID) [PMID 31911863, 34133717]; HMGCS1 (BioGRID) [PMID 28805822]; HNRNPA3 (BioGRID) [PMID 32905556]; HNRNPC (BioGRID) [PMID 32905556]; HNRNPD (BioGRID) [PMID 32905556]; HNRNPH1 (BioGRID) [PMID 32905556]; HNRNPH3 (BioGRID) [PMID 32905556]; HNRNPK (BioGRID) [PMID 32905556, 34857003]; HNRNPM (BioGRID) [PMID 32905556]; HNRNPR (BioGRID) [PMID 32905556]; HNRNPU (BioGRID) [PMID 32905556]; HOXA3 (BioGRID) [PMID 32905556]; HSD17B4 (BioGRID) [PMID 33762355].
SPOP interacts with HSP90AA1 (BioGRID) [PMID 32905556]; HSPA1A (BioGRID) [PMID 32905556]; HSPA1B (BioGRID) [PMID 32905556]; HSPA5 (BioGRID) [PMID 32905556]; HSPA7 (BioGRID) [PMID 32905556]; HSPA8 (BioGRID) [PMID 32905556]; HSPA9 (BioGRID) [PMID 32905556]; HSPD1 (BioGRID) [PMID 32905556]; HSPH1 (BioGRID) [PMID 32905556]; IGF2BP1 (BioGRID) [PMID 32905556]; IGF2BP3 (BioGRID) [PMID 32905556]; ILF2 (BioGRID) [PMID 32905556]; ILF3 (BioGRID) [PMID 31772275]; INF2 (BioGRID) [PMID 28805822, 29996942, 31776466, 31911863, 33862460, 34133717]; IRF1 (BioGRID) [PMID 31776466, 36481790]; ITCH (BioGRID) [PMID 34322378]; JUP (BioGRID) [PMID 32905556]; KHDRBS1 (BioGRID) [PMID 32905556]; KPNA1 (BioGRID) [PMID 33961781]; KPNA5 (IntAct/BioGRID) [PMID 22810585, 28805822, 33961781]; KPNA6 (IntAct/BioGRID) [PMID 17353931, 32905556]; KPNB1 (BioGRID) [PMID 32905556]; KRT18 (BioGRID) [PMID 32905556]; LATS1 (BioGRID) [PMID 32460168]; LDHB (BioGRID) [PMID 32905556].
SPOP interacts with LIN28A (IntAct) [PMID 34816099]; LMNB2 (BioGRID) [PMID 33961781]; LRCH4 (BioGRID) [PMID 28805822]; LYZ (BioGRID) [PMID 32905556]; MACROH2A1 (BioGRID/HPRD) [PMID 12183056, 28805822]; MAPK1 (BioGRID) [PMID 31772275]; MAPK3 (BioGRID) [PMID 31772275]; MRE11 (BioGRID) [PMID 28805822]; MSRB3 (IntAct/BioGRID) [PMID 28514442, 33961781]; MYC (BioGRID) [PMID 28414305, 30002443]; MYD88 (IntAct/BioGRID/HPRD) [PMID 16189514, 21988832, 26186194, 28514442, 31776466, 33862460 and 2 more]; NANOG (BioGRID) [PMID 26687479, 30595535, 30595538, 31624231]; NCL (BioGRID) [PMID 32905556]; NCOA3 (IntAct/BioGRID) [PMID 21577200, 23559371, 28805822, 29996942, 34144977]; NEDD8 (IntAct/DIP) [PMID 27029275]; NLRP3 (BioGRID) [PMID 35081502]; NONO (BioGRID) [PMID 32905556]; NUDCD3 (BioGRID) [PMID 28805822]; NUFIP2 (BioGRID) [PMID 32905556]; NUP153 (BioGRID) [PMID 32905556]; NUP50 (IntAct/BioGRID) [PMID 26186194, 28514442, 33961781]; OXER1 (BioGRID) [PMID 31699956]; PABPC1 (BioGRID) [PMID 32905556]; PABPC4 (BioGRID) [PMID 32905556]; PDPK1 (BioGRID) [PMID 34353330].
SPOP interacts with PDX1 (BioGRID/HPRD) [PMID 15121856, 30449689, 33894201]; PFN1 (BioGRID) [PMID 32905556]; PGK1 (BioGRID) [PMID 32905556]; PGR (BioGRID) [PMID 26693071]; PHB2 (BioGRID) [PMID 32905556]; PIAS1 (IntAct/BioGRID) [PMID 21988832, 28805822]; PIAS3 (BioGRID) [PMID 28805822, 29996942]; PIP4K2B (BioGRID) [PMID 18218622]; PIP5K1B (IntAct/BioGRID) [PMID 17353931]; PLEC (BioGRID) [PMID 32905556]; PPP1R12A (BioGRID) [PMID 31911863]; PPP2R5A (BioGRID) [PMID 32905556]; PSMA6 (BioGRID) [PMID 32905556]; PSMA7 (BioGRID) [PMID 32905556]; PSMB3 (BioGRID) [PMID 32905556]; PSMB5 (BioGRID) [PMID 32905556]; PSMD11 (BioGRID) [PMID 32905556]; PSMD2 (BioGRID) [PMID 32905556]; PSMD3 (BioGRID) [PMID 32905556]; PTBP1 (BioGRID) [PMID 32905556]; PTEN (IntAct/BioGRID) [PMID 24656772, 27622336, 32297747]; PVT1 (BioGRID) [PMID 31699956]; RACK1 (BioGRID) [PMID 32905556]; RANBP9 (BioGRID) [PMID 28805822]; RBFOX2 (BioGRID) [PMID 28805822].
SPOP interacts with RBM14 (BioGRID) [PMID 32905556]; RBMXL1 (BioGRID) [PMID 32905556]; RBPJ (BioGRID) [PMID 28805822]; RBX1 (IntAct/DIP) [PMID 27029275]; RGPD1 (BioGRID) [PMID 33961781]; RGPD2 (BioGRID) [PMID 33961781]; RPL10A (BioGRID) [PMID 32905556]; RPL11 (BioGRID) [PMID 32905556]; RPL23 (BioGRID) [PMID 32905556]; RPL29 (BioGRID) [PMID 32905556]; RPL30 (BioGRID) [PMID 32905556]; RPL38 (BioGRID) [PMID 32905556]; RPL7 (BioGRID) [PMID 32905556]; RPRD2 (BioGRID) [PMID 28805822]; RPS10 (BioGRID) [PMID 32905556]; RPS13 (BioGRID) [PMID 32905556]; RPS14 (BioGRID) [PMID 32905556]; RPS16 (BioGRID) [PMID 32905556]; RPS18 (BioGRID) [PMID 32905556]; RPS19 (BioGRID) [PMID 32905556]; RPS2 (BioGRID) [PMID 32905556]; RPS25 (BioGRID) [PMID 32905556]; RPS26 (BioGRID) [PMID 32905556]; RPS27A (BioGRID) [PMID 32905556]; RPS29 (BioGRID) [PMID 32905556].
SPOP interacts with RPS3 (BioGRID) [PMID 32905556]; RPS3A (BioGRID) [PMID 32905556]; RPS4X (BioGRID) [PMID 32905556]; RPS5 (BioGRID) [PMID 32905556]; RPS8 (BioGRID) [PMID 32905556]; RPSA (BioGRID) [PMID 32905556]; RTCB (BioGRID) [PMID 32905556]; RTN3 (IntAct/BioGRID/HPRD) [PMID 16189514]; RTN4 (IntAct/BioGRID) [PMID 26186194, 28514442, 33961781]; RTRAF (BioGRID) [PMID 32905556]; RXRB (IntAct/BioGRID/HPRD) [PMID 16189514, 21988832, 31911863]; S100A9 (BioGRID) [PMID 32905556]; SENP7 (BioGRID) [PMID 29777712]; SETD2 (BioGRID) [PMID 28805822, 31911863]; SFPQ (BioGRID) [PMID 32905556]; SIRT2 (IntAct/BioGRID) [PMID 17353931, 28073696]; SLC25A5 (BioGRID) [PMID 32905556]; SLC3A2 (BioGRID) [PMID 32905556]; SLC7A1 (BioGRID) [PMID 33209975]; SNAI1 (BioGRID) [PMID 32736710]; SOST (IntAct/BioGRID) [PMID 28514442, 33961781]; SPOPL (BioGRID) [PMID 33961781]; SPRTN (BioGRID) [PMID 33961781]; SQSTM1 (BioGRID) [PMID 34987184]; SRRM1 (BioGRID) [PMID 21988832, 28805822, 29996942, 31911863].
SPOP interacts with SSBP1 (BioGRID) [PMID 32905556]; SUCLG1 (BioGRID) [PMID 32905556]; SUMO1 (BioGRID) [PMID 28805822]; TARDBP (BioGRID) [PMID 32905556]; TCOF1 (BioGRID) [PMID 28805822]; TMEM160 (BioGRID) [PMID 32905556]; TOPORS (BioGRID) [PMID 29996942]; TP53BP1 (BioGRID) [PMID 34144977]; TPD52 (BioGRID) [PMID 35194188]; TPI1 (BioGRID) [PMID 32905556]; TRAF1 (BioGRID/HPRD) [PMID 11279055]; TRAF6 (BioGRID) [PMID 11279055]; TRIM21 (BioGRID) [PMID 32905556]; TRIM24 (BioGRID) [PMID 30479348, 31753913, 31911863]; TSHZ2 (BioGRID) [PMID 33961781]; TUBA1B (BioGRID) [PMID 32905556]; TUBA1C (BioGRID) [PMID 32905556]; TUBB (BioGRID) [PMID 32905556]; TUBB4B (BioGRID) [PMID 32905556]; TUFM (BioGRID) [PMID 32905556]; TWIST1 (BioGRID) [PMID 36115849]; UBA1 (IntAct) [PMID 24656772]; UBA52 (BioGRID) [PMID 32905556]; UBAP2L (BioGRID) [PMID 32905556]; UBB (BioGRID) [PMID 32905556].
SPOP interacts with UBC (IntAct/BioGRID) [PMID 24656772, 32905556]; UBE2D1 (BioGRID) [PMID 26344096]; UBE2D2 (IntAct/BioGRID) [PMID 24656772, 26344096, 34795264]; UBE2E3 (BioGRID) [PMID 19256485]; UBE2I (BioGRID) [PMID 28805822, 29996942]; UBE2O (BioGRID) [PMID 36273042]; UPF1 (BioGRID) [PMID 32905556]; USP10 (BioGRID) [PMID 32905556]; VPS9D1-AS1 (BioGRID) [PMID 29996942]; YBX1 (BioGRID) [PMID 32905556]; YWHAG (BioGRID) [PMID 29160310]; YWHAQ (BioGRID) [PMID 32905556]; YWHAZ (BioGRID) [PMID 32905556]; ZBTB16 (IntAct/BioGRID/HPRD) [PMID 16189514]; ZBTB3 (BioGRID) [PMID 31911863]; ZCCHC12 (BioGRID) [PMID 28805822]; ZMYND11 (BioGRID) [PMID 33531470]; ZMYND8 (BioGRID) [PMID 28805822, 29996942, 31776466]; ZNF423 (BioGRID) [PMID 33961781].
SPOP is in a complex with BMI1 (CORUM) [PMID 15897469]; CUL3 (CORUM) [PMID 15897469, 16524876]; DAXX (CORUM) [PMID 16524876]; MACROH2A1 (CORUM) [PMID 15897469].